lipopolysaccharide transport
Homo sapiens, Harmonizome dataset GO Biological Process Annotations 2023

The directed movement of lipopolysaccharides into, out of or within a cell, or between cells, by means of some agent such as a transporter or pore. A lipopolysaccharide is any of a group of related, structurally complex components of the outer membrane of Gram-negative bacteria. Lipopolysaccharides consist three covalently linked regions, lipid A, core oligosaccharide, and an O side chain. Lipid A is responsible for the toxicity of the lipopolysaccharide. (Gene Ontology, GO_0015920)

Link: http://amigo.geneontology.org/amigo/term/GO_0015920
Set type: biological process
Association: gene-biological process associations from curated gene annotations
Measurement: association by literature curation

Genes (2):
EHHADH, SCARB1
